brain segmentation
Drosophila melanogaster, Gene Ontology annotations

Division of the brain into a series of semi-repetitive parts or segments.

Identifier: GO:0035284
Parent terms: is a segmentation; part of brain development; part of central nervous system segmentation
Aspect: biological process
Evidence codes: IGI genetic interaction; IMP mutant phenotype

Genes annotated directly (5):
- ems (empty spiracles): involved in, IMP PMID:7576627
- lab (labial): involved in, IGI with vvl PMID:16326080
- Mgat1 (Mannosyl (alpha-1,3-)-glycoprotein beta-1,2-N-acetylglucosaminyltransferase): involved in, IMP PMID:16522637
- oc (ocelliless): involved in, IMP PMID:7576627
- vvl (ventral veins lacking): involved in, IMP PMID:16326080
